# prednisone

Organism: Homo sapiens
Source: DSigDB
Evidence: approved drug, PubChem bioassay activity

Targets (7):
- CYP1A2 (cytochrome P450 family 1 subfamily A member 2)
- ESR1 (estrogen receptor 1): Potency 54.4827 uM
- CYP2D6 (cytochrome P450 family 2 subfamily D member 6 (gene/pseudogene))
- CYP3A4 (cytochrome P450 family 3 subfamily A member 4)
- NR3C1 (nuclear receptor subfamily 3 group C member 1): IC50 1.146 uM; Potency 2.4643 uM; Potency 7.7606 uM; Potency 17.7828 uM
- CYP2C9 (cytochrome P450 family 2 subfamily C member 9)
- AR (androgen receptor): Ratio Potency (uM) 0.0346654 uM; Potency 0.0779 uM; Potency 0.0977 uM; Ratio Potency (uM) 0.123509 uM
